Organism: Mus musculus
Source: DrugCentral

Targets (5):
- Htr2a (5-hydroxytryptamine (serotonin) receptor 2A): pKi 7.58; gpcr
- Htr2b (5-hydroxytryptamine (serotonin) receptor 2B): pKi 7.58; gpcr
- Htr2c (5-hydroxytryptamine (serotonin) receptor 2C): pKi 7.58; gpcr
- Htr7 (5-hydroxytryptamine (serotonin) receptor 7): antagonist; pKi 6.3; gpcr
- Kcnj6 (potassium inwardly-rectifying channel, subfamily J, member 6): gating inhibitor; pEC50 4.1; ion channel

Compound: haloperidol
